Disease: autosomal recessive nonsyndromic deafness 31
Species: Rattus norvegicus
Database: Rat Genome Database disease ontology annotations
Description: An autosomal recessive nonsyndromic deafness that is characterized by prelingual onset and has material basis in mutation in the WHRN gene on chromosome 9q32.
Identifier: DOID:0110490
Synonyms: autosomal recessive deafness 31; AUTOSOMAL RECESSIVE NONSYNDROMIC HEARING LOSS 31; DFNB31; Whirler, Mouse, Homolog Of; WHRN-RELATED DISORDERS
Parent terms: is a autosomal recessive nonsyndromic deafness
Evidence codes: ISO sequence orthology; ISS sequence or structural similarity

Genes annotated directly (1):
- Whrn (whirlin): ISO from CTD; ISO from OMIM; ISO from ClinVar PMID:12833159; 1 more
